# Lymphangioleiomyomatosis

Organism: Homo sapiens
Source: Harmonizome dataset DISEASES Text-mining Gene-Disease Association Evidence Scores 2025
Set type: disease
Association: gene-disease associations from automated text-mining of biomedical literature
Measurement: association by text-mining

Genes (197):
TSC2, TSC1, MTOR, VEGFD, RHEB, FLCN, TBC1D7, TFE3, RPS6KB1, RPTOR, EIF4EBP1, FKBP1A, RASA1, RICTOR, RPS6, PMEL, AKT1, CALD1, MLST8, RPS6KB2, MITF, CTSK, FLT4, FNIP2, PGR,
MAPKAP1, ESR1, PIK3CA, VEGFC, AKT1S1, PIK3CG, PIK3CB, PIK3CD, FNIP1, KIT, CD34, DEPTOR, CD1A, RPS6KA1, CD1E, PRR5, PTEN, CD1B, EIF4E, ULK1, RRAGC, STK11, MME, CD1D, CD1C,
TFEB, LYVE1, PECAM1, RRAGB, ELN, RRAGA, TP53, ANO1, TYR, SLC38A9, NF1, PDPN, PIK3C3, SERPINA1, DDIT4, PROX1, HIF1A, RRAGD, CYP19A1, RHEBL1, ITFG2, EGF, MMP2, FAM161B, RHOA,
SGK1, ALB, MLANA, SYP, EGFR, SZT2, PDGFRB, COQ2, KRT7, KDR, EIF4A2, CD68, ATG13, EIF4EBP2, MUC1, MMP9, TGFB1, NKX2-1, NPRL2, NR2F2, EIF4B, DEPDC5, SDHB, TFEC, INS,
GNRH1, IGF1, WDR59, SOX10, EIF4G1, TBC1D3F, WDR24, LAMTOR1, BMPR2, EIF4A1, CASTOR1, MIOS, PCNA, RPS6KA2, NPRL3, CTNNB1, SRC, CRP, GPNMB, PAX8, ELOC, BRAF, EFNA5, IGF1R, SFTPC,
IRS1, CEACAM5, IL6, ACTB, KPTN, LAMTOR4, RAP1GAP, RPS6KA3, STAT3, CYP3A4, MYC, ENO2, ERBB2, TCHP, GRB10, MMP7, MYH10, CDH1, SEH1L, CASTOR2, UTS2, SST, PIK3R4, MAPK3, IFNG,
EZR, CD4, MYH14, USP6, CD207, CD99, CD99L2, LAMTOR3, ATG5, MAP2K1, BECN1, CD8A, EWSR1, RAC2, MYOG, IFNA2, ATG16L2, CALB2, SESN2, LARP1B, SQSTM1, CDC16, RDX, SDHD, NF2,
CCND1, CHGA, SEC13, CDK2, PDGFRA, ALK, HOXD11, UTS2R, CDKN1B, RB1CC1, PXDN, TNF, MSN, ASPSCR1, SS18, CCL2, PXDNL, SLAMF1, PRKCA, TTI1, PIGF, MTHFD2
